Set: Principal sensory nucleus of the trigeminal
Species: Mus musculus (genes given as human orthologs)
Database: Harmonizome dataset Allen Brain Atlas Adult Mouse Brain Tissue Gene Expression Profiles
Set type: tissue
Association: gene-tissue associations by differential expression of gene across tissues
Measurement: gene expression by in situ hybridization

High expression (658):
FGD4, PTHLH, GDF2, ANXA9, GDAP2, IPO11, FHIP2A, DCAF5, PKN3, SAMD4A, CDK1, CST8, TMEM50B, TOP1MT, TSEN15, TERF2IP, ADAMTS14, IL12RB2, SRPRA, HCCS, UBR7, MGAT3, AP5Z1, MTO1, THG1L,
BPIFC, JMY, CSAD, TXNIP, PTGER4, JMJD6, BCL2L15, TESMIN, L3MBTL4, UFM1, HIF1AN, COPS9, MTAP, PRAP1, MSANTD1, PTPMT1, PCDHGB5, CGRRF1, TSPO2, POLR1E, RHOBTB1, TRMT10C, TLX1, POLR2J, TSEN2,
ABHD16B, SRGAP1, RILP, S100A3, C6orf120, RAB10, MYO1G, CBLC, TTC21B, RNF216, PTCD3, OR4K2, TAF3, MRPL16, MISP, TGFBRAP1, ASB13, GATA3, TUBA1B, ZNF274, RAB38, FUT7, SEC13, EIF4G2, C6orf47,
RBM18, MTA3, UBAP1, TAL2, ARPC5L, CCSER2, TRAPPC3, GPR82, C2CD3, DHX38, HNRNPH2, RNF24, PI4K2A, RPS6KB1, TSC22D2, SMIM8, PFDN4, NHLRC3, SSTR3, BCO1, RENBP, DNAJC18, LAMTOR4, TK1, PC,
LZTS2, SPARCL1, MMS22L, TRABD, HAPLN4, NR1D2, ZNF212, DOK3, GLP2R, HAPLN1, GPR68, ANKIB1, TNFRSF13B, SLA2, ZNF454, OSBPL6, GJB5, PEAR1, RBM6, MYH4, AP1M1, COQ10A, GEMIN7, GTF2B, BFAR,
LMOD2, EML4, ZNF48, PSTK, UBE4B, SURF2, RHBDD3, STAC2, NDUFS6, MARVELD3, HMGXB4, LYPD5, LRP2BP, PRDM15, SCRT1, IHH, FAF1, EGFL8, C14orf93, CDHR3, DDX56, ERICH1, SARM1, KIAA1614, CXCR6,
ESYT1, IRAG2, ECSCR, EMID1, B4GALT2, ERI2, COLEC10, PAPPA, LRIG2, REG1B, HOGA1, RUVBL1, ADAP2, TRAF3IP3, PLCD4, PRPS2, GLRX, GPAA1, CLEC11A, ARFGEF2, MYDGF, SERPINA7, CRACR2B, SPAG9, ODAD3,
DNAI1, PHOSPHO1, HPN, PTTG1, KRTDAP, CMC1, LMBRD1, FRAT2, ARIH2, CTNNAL1, SLC9A1, NDUFB3, QRSL1, PKD2L1, BRICD5, KCNAB3, FITM2, DOK7, UVRAG, SPATA6, XPNPEP2, REEP4, IRX3, NUP42, FCER1A,
PPP2R5E, CEACAM1, KANK4, FGF18, GEN1, TBCB, OTOP2, IRF1, ZMYM1, MMACHC, CTIF, GGH, DDA1, MYOM2, TRMT44, NOG, KIF1C, EIF1AD, CTR9, NACC2, SDR9C7, GSC, TXK, SPR, AIFM1,
SLC45A3, UBD, LYSMD2, GSR, HAND1, PRR5L, CCR1, RABGEF1, MUM1, XAF1, TPRA1, TLCD3B, ADAMTSL3, TLR7, PSTPIP2, MUCL3, SUPT4H1, PCDHB11, SPDEF, RASSF10, GIGYF2, ABCF2, C19orf25, DNMBP, PKLR,
PRMT9, IFT88, BARX1, SEC14L3, ITGB1BP2, ZDHHC3, CLEC4A, CPLANE2, ZNF654, PPA2, CCDC77, ERBB4, ERCC4, TANGO2, ZSWIM1, NOL6, STX8, APEX1, MYADML2, MAP1B, DUSP12, SMC1A, IQCF5, ZCWPW2, ZMAT1,
KAZALD1, BAZ2A, CST9L, ZNF366, APOH, SYNCRIP, PLGRKT, ADCY4, ASPNAT, GPR84, TFPI2, TIMM10B, OMA1, NOP10, VEGFD, BCL7B, TMEM267, PGLYRP2, MTHFD1L, TSLIG3C, THEM6, COPS7B, SSRP1, DRAXIN, PRRT3,
RSPO4, TMEM213, APLN, CDC25A, CBX4, KCNK15, MALSU1, JAGN1, PROX2, UPK1A, CD164L2, GPR34, HAUS3, C6orf141, ELMOD3, NEK4, INKA1, ATP5MG, TDRD9, COQ6, RSF1, UFD1, ABTB1, LTV1, DNAJC8,
CPM, SOCS4, LOC102723545, TYW1, HAS3, SLC19A2, ATP5MF, POC5, TIMM8A, GP2, HMOX2, RRP36, BRSK1, SMIM3, FKBP8, ISG20L2, FBN2, PSMD14, SHARPIN, VPS33B, CISD3, TUFT1, SF3B4, TEFM, SPIRE2,
NR6A1, PFN3, PRCP, COX15, TTLL1, LILRA5, FLI1, ARL5A, HBP1, CAVIN3, WDR59, ASXL2, LRRC8E, PELI3, DENND6A, DDX19B, DLAT, ACSL6, COMMD5, PCID2, SSC4D, CARD9, ZBTB12, GHITM, UBE2C,
PLAU, MSTN, TEAD2, MPC1, TRPM2, TMEM151B, SPTA1, ADSS1, POLG2, CRYBB1, INTS1, LSS, ZZZ3, ANKRD26, FBXO40, ORC5, CNTNAP4, BAX, EVI2A, TMEM143, ACBD6, GUCY2F, MEGF11, TMCC2, TOR1B,
SLC12A2, APOBR, CAPN2, MRPL45, ANKH, STOML2, EIF1AY, CENPQ, ANK1, SVIP, DNM2, GTPBP3, PGAP6, RBAK, USP36, TOGARAM1, RORC, GALR3, MED4, TULP1, HAPSTR1, AMDHD2, ENTPD7, CFAP263, MRPS12,
F10, ZC3HC1, LGALS1, IRAK3, GNPAT, UBXN2A, ZFP41, PACSIN2, MOB2, TBC1D10B, MTREX, HMG20B, GFOD2, TGFBR2, AP5S1, TBC1D15, SEC11C, FBLN7, ZZEF1, NDUFV1, PRKCQ, XPO4, SMYD4, PARVA, CIMAP1A,
SCN4B, VIPAS39, MTRES1, CENATAC, PIGZ, GNPDA1, RTP4, NHERF2, SMCR8, SCAMP1, PYCR3, NCBP3, NFASC, EIF6, LEPROTL1, ULK1, ZFP62, BNIP3, ITPR2, RPL24, CNTNAP1, CCR7, CREB1, TSC1, HIP1,
DMP1, EPS8L1, IFNA4, ARMH4, RNASEH2B, ZNF646, GBGT1, ZNF605, PDGFD, FAM120A, TMEM207, AKAP7, ATP8A2, CDS1, ANKRD13C, UTP11, ACTRT2, TRIM37, LPAR4, CEP250, MPPE1, RANBP3, NCAPD2, VEGFA, GGACT,
SPTB, ATP1A4, F9, MIEN1, VAMP1, TMEM25, FAM8A1, MPND, NEFL, VGLL4, ZFYVE1, H2AJ, MARCHF2, FBXW5, CD300LB, RRN3, DMAP1, MRPL27, MCOLN3, AZIN2, AMPH, TRIM68, CBX8, DIS3L, SLC45A4,
CLIC3, SEPTIN10, SOWAHB, SYT3, CHCHD7, RNASEH2A, ETHE1, USP42, SLC16A11, ANKAR, CFL2, HARS1, PARP12, PWWP3B, FAP, DFFA, CDC42BPG, GALNT11, SYDE1, PFDN1, NIT1, RPL7A, PGK1, IL4R, SNRNP25,
INHBB, HDDC2, MRPL21, PLS1, CCDC120, SKP1, COX6A1, THOC1, PCOLCE2, RAMAC, MAEA, KMT2B, LRRC59, RNF183, GADD45B, HSPB2, CSTPP1, CCT6A, ITFG1, TRMT5, COASY, MRPL47, DCAF10, IFNGR2, SLC38A9,
SERF2, PRMT7, TNNI2, MBNL2, NAPG, NCAPH2, PVALB, FBXO31, HECTD1, NECTIN4, GIMAP1-GIMAP5, TXN, NRM, LMAN2, SCRN2, CCDC85B, PTBP1, ASPRV1, BLVRA, CADPS, OSTF1, ATP6V0A1, ATXN7, RBM8A, GPX4,
FNTB, G6PC2, TRIM71, SAP30L, CKLF, IQSEC1, SIRT2, RFTN2, MAFB, ZBTB22, NAT9, CSRNP1, MANBA, DDX42, KIF6, FKBP7, HGSNAT, SEPTIN14, BCAN, TCAIM, LIFR, TRNP1, SUGT1, C1orf116, FAHD1,
TNFSF13B, KCTD10, REEP3, PSMD5, GSTM4, ARHGAP36, CTSB, FBXL15, PHTF1, GK, ECM1, TRAF2, HSD3B2, ORAI3, SBNO1, WFDC9, TSPAN17, WNT11, IQSEC3, TCHP, SLC9A4, NOL12, E2F2, TMEM242, CDC42EP1,
SPIRE1, PAPSS1, LRFN4, PDE6D, CITED2, C1orf216, TRIAP1, TIMM8B

Low expression (583):
PDCD1, EFCC1, CNTLN, ZNF384, CEBPE, PCCA, ZDHHC12, ARSJ, BAIAP2L2, NFKBIL1, OR4K1, AFM, FADS2, CRYM, CCND1, CYP17A1, RIN3, TNFSF18, BLOC1S4, CBLL1, GPR179, IL21R, PRPH2, LDHA, HOXD13,
VWDE, TNFSF15, ADAM10, BRIP1, POSTN, HSPA2, DUSP2, ACTN1, TMEM132D, ABCB4, LSP1, PKD1L2, AK4, CDCA4, BMP3, PXYLP1, OR6B1, PTX3, PDZRN4, FAM181B, CYYR1, PCSK4, SYNPO, AASS, P2RX2,
PLCB3, CLINT1, CPNE8, DNAH2, CDC42EP4, TMEM64, CASR, TRUB1, CCR6, ARK2C, ZW10, C2CD4A, FER, CCDC97, MC3R, RBM15, RSPH3, OR6N1, MORN1, MMD2, TBX3, GSTM1, SLC39A6, MMP16, PIK3C2G,
SLC25A44, AKNA, RPL30, TLR9, XBP1, ZNF711, APEX2, POU5F2, TESK1, PHF7, SH3RF1, OR5A1, SYCE3, DRC1, NDUFB10, GSAP, SRD5A1, STAG3, NADK, MSH5, SNAP29, CCDC180, ZNF667, KRT28, GZMA,
AVL9, RNF151, CXCR4, TMEM74, LIN9, RAMP2, KHSRP, SLC22A15, ARPC3, TXN2, ZDHHC22, MEX3D, CCNG2, EHHADH, FLRT1, ZDHHC11, C11orf91, RNASE2, FANCD2OS, CFAP251, DCX, PSAPL1, NEURL4, MCM2, EBI3,
SLC13A4, BUB3, SPTSSA, BATF2, TOE1, GAPT, ZFP36L2, PPEF1, MEIOC, CAMKK2, OSGIN2, LINGO2, LOC100506944, QTGAL, NT5DC3, POU5F1, CELF4, SMCO1, FOXF1, TMEM151A, RMDN2, OTX1, HSPA12B, COL9A3, NAGK,
YRDC, SH2D6, RNASE10, CUL4B, CD300LG, KCNA4, CXADR, ANKRD39, SRP68, ALG10, MVP, SCP2D1, DYRK2, KRT6B, HFM1, SYNGAP1, DPY19L2, AUTS2, SGSM2, SCN2B, TMEM253, CDH11, UPK3B, TMA7, CYSLTR2,
VWA3A, OR3A3, MGAM, AMER3, RCOR2, NLRC5, GPC3, LCN12, TSPAN11, COPZ1, RRAS2, DAPP1, ACSS3, SCARF2, FAM117B, TBC1D21, CACNA1D, SFRP4, HEMGN, INAVA, CXorf65, ZNF513, SEMA6C, LENG1, NOL4L,
MYO1B, NT5DC1, TMEM236, TMEM109, PDYN, C1QB, FGD5, TMEM229A, CGREF1, TUBE1, MTCH1, GPA33, DRD1, PCDHGB2, TLN1, PCLAF, OPN4, PMEPA1, PITPNM3, GUCY1B1, AGAP2, RPL7L1, MAP3K2, KRTAP15-1, RCN1,
FAM76A, POU2F3, LRRC8D, COPZ2, RAPGEFL1, GATAD2B, TRIM8, RRP15, CLEC18B, SARAF, PJA2, FBXL7, OR10Q1, ADAM17, MTA1, CPSF4L, TIFA, RTKN2, PCDHGA11, ST6GALNAC2, FAM217B, CCDC90B, MMP21, TRIP13, ZNF512B,
PHF13, SLC44A5, SERP2, OR1S1, PSORS1C2, ALPK1, GRIA1, VRTN, CD2AP, RGSL1, SOCS3, AICDA, HAUS2, ZNF319, XKR5, KCTD12, KPNA7, RMDN3, GNRH1, TTLL10, CCNK, CACNB3, MIXL1, OMP, SRD5A2,
ANKRD1, ZNF462, ASPM, DNAH9, CFAP141, CD69, PCDHB1, HSD17B14, LTBR, MED16, ACTN2, TMEM217, ZNF3, CELF3, ZNF25, VIPR1, TET2, AHR, TIPE1, PRPF18, ASCL1, SPIN4, LIN7C, DEFB116, IP6K2,
CNDP1, IGF1, SLC9A5, VPS51, GLRX2, TLCD2, LRTM1, BTBD8, TMEM138, ARL6IP5, TMEM38A, KAT8, IRF8, OR56A3, ZC2HC1B, MARCHF4, PTPN1, CHML, BICC1, KIAA0753, RPRM, CYS1, VLDLR, SPRED3, FZD4,
C8orf74, PROK2, ARPC2, FBXO17, MMS19, TEX264, SHPRH, ABL2, PAXX, CIB1, WNT9A, MZF1, TFAP2D, ACVR2B, OR4K5, COL6A6, SEC61B, PITX3, SPRN, SPCS2, GPR176, ARL15, RAB29, ZNF560, SAP30BP,
KLRB1, GRB2, RPS6KA6, NPEPL1, EBPL, PRXL2A, AKT2, PKD1L3, CLPX, JUND, CPSF6, SAMD12, CAMK1, TRIM10, EXOC3, TMED1, MAP3K8, HGH1, QPRT, MINAR2, PCDHGA3, ADORA2A, UGT3A1, GLCE, TP73,
ESYT2, C11orf96, GRIK5, ZNF687, CD180, DXO, TRMT1, MIER2, LEPR, MSI1, IGSF8, CNKSR2, FGF16, FABP1, PMS1, TRIM39, PEA15, WDR4, FOSB, C16orf78, SPEF1, CCDC138, CRMP1, SRSF2, EEF1B2,
TMC3, AGO1, MDM4, PHF8, RIMKLB, APOA1, FMNL3, DNAL1, TOP2B, ID2, LOC101929327, NECTIN3, HNRNPC, MINDY1, PRRC2B, TMEM201, LIMD1, SMOC2, PLEKHM1, OR9Q1, WIPI2, BRINP2, FBXL16, LIMS1, PITX2,
NSD3, RNF186, FEZF1, PHYH, GTF3C4, ABHD14A, KCNQ5, ELOVL2, BOC, GRPEL2, CEP112, CSF3R, TMEM212, MCFD2, CLDN4, LOC728763, RAB11FIP3, LRRK2, VSTM4, OR5AR1, CD109, PRLHR, GTF3A, CTDSP1, PSME3IP1,
ART1, ARFGAP2, GPR142, NDUFA7, NFYA, PPP1R1B, RGMA, ADGRB3, DCTN4, FAM216A, DPY19L1, ZNF428, METTL15, PPP1R14C, SPMAP2, CCDC71L, SPOCK3, SSR4, PPIC, NHERF1, MAEL, MARCHF10, RC3H1, RBM44, ESF1,
NUDCD1, CFAP95, NET1, RAVER1, SHISA2, TBXT, IRF7, RSBN1L, PHF2, CCR10, SP4, SESTD1, ZFAND3, NIN, ANKRD6, MEIG1, ZER1, PDGFC, AP1G1, COL25A1, ZDHHC6, LMOD3, TRIM55, ACOT4, TNR,
DACT1, TMC7, HRH3, PROX1, NLGN2, STUM, P2RX1, SLC1A7, TNFSF13, ZNF790, BMP8A, SLC35F1, NPAS2, GARIN1B, BCL11A, SOX12, CAPSL, PI4KA, MON1B, ITGAM, MN1, RXFP1, PHETA2, IGFBP3, SENP2,
TMEM220, PBXIP1, CCL5, PGLYRP3, RAB11FIP4, HPCAL4, WDR64, UNC5D, HYCC1, GORASP2, BCL3, CSTF2T, ADORA2B, PKHD1L1, CERS5, R3HDM1, TICAM1, USP50, SHISA9, PCDH8, PTPRN2, NCF2, C1QTNF2, STX5, IL7R,
TIMP2, FUBP3, AMT, CTTNBP2NL, RRAS, RBM7, MESP2, CFAP100, RIPK3, KPNB1, RHBDL1, TSPOAP1, OR51A7, COL8A1, KRT15, COL4A1, ASNSD1, ESS2, KCTD19, ZNF804B, C1S, IHO1, DDN, TMEM179B, PPP1R2,
CADM2, CARD6, MAP3K12, NBEA, SLC1A3, FZD7, PAPLN, GUF1
